Organism: Homo sapiens
Source: Harmonizome dataset GeneRIF Biological Term Annotations
Set type: biological term
Association: gene-biological term associations from literature-supported statements describing functions of genes
Measurement: association by literature curation

Genes (35):
MAPRE3, PBX1, STIM1, PPP2CA, AGBL2, MAPRE1, KIFC1, CLASP2, TCF3, MAPRE2, ANKS1B, RARRES1, CKAP5, AIM2, CDK5RAP2, KIF18B, RHOA, RP1, NAV1, APC, TRIO, DCTN1, CLIP1, MYC, CLASP1,
CDC42, KAT2B, BAX, WNT16, HDAC6, KIF17, KIF2C, ITGB1, AURKB, TUBE1

Gene set: eb1
